Phenotype: chemical compound accumulation: decreased (C20 phytosphingosine)
Species: Saccharomyces cerevisiae S288C
Database: Saccharomyces Genome Database phenotype annotations
Parent terms: is a chemical compound accumulation: decreased

Genes whose perturbation gives this phenotype (2):
- SWE1 (tyrosine protein kinase SWE1): null, classical genetics, drastic reduction in C20 phytosphingosine levels PMID:26634277
- YPK1 (serine/threonine protein kinase YPK1): null, classical genetics, drastic reduction in C20 phytosphingosine levels PMID:26634277
